# resistance to chemicals: decreased (triazoles)

Organism: Candida albicans SC5314
Source: Candida Genome Database phenotype annotations

Genes whose perturbation gives this phenotype (4):
- DDR48 (DNA damage-responsive protein 48): null, heterozygous diploid, classical genetics PMID:18509269
- EFG1 (KilA-N domain-containing central transcriptional regulator EFG1): null, homozygous diploid, classical genetics PMID:15728931
- RTA2 (phospholipid-translocating ATPase): null, homozygous diploid, classical genetics PMID:18601908; null, homozygous diploid, classical genetics, increased cell membrane damage upon azole treatment PMID:19002381
- CNB1 (calcineurin regulatory subunit B): null, homozygous diploid, classical genetics PMID:11847103

Parent terms: is a resistance to chemicals: decreased
